# cell proliferation in forebrain

Organism: Homo sapiens
Source: miEAA, miRPathDB GO Biological process mature

microRNAs (3):
hsa-let-7c-5p, hsa-miR-133b, hsa-miR-138-5p
